FOSL1 HCT116 HG19
Homo sapiens, ChEA3, ENCODE ChIP-seq library

Content: genes bound by the factor in one ENCODE ChIP-seq experiment

Putative targets (319):
ABCA12, ABCA15P, ABLIM1, ADAM9, ADGRA2, ADGRF1, ADORA3, AEN, AHNAK2, ALDH3A2, AMOTL1, ANKRD22, ANO4, ANXA1, ANXA3, ARL14, ASAP1, ASB5, ASB9, ATF3, ATF6, ATP8B3, ATP9A, ATR, ATXN1,
ATXN7L2, B3GNT3, BCAR1, BCL10, BCL2L15, BCL9, BFSP1, BMAL2, CA3, CABLES2, CAP2, CAPG, CAPN2, CARHSP1, CASKIN2, CAVIN3, CCDC121, CCDC159, CCT8, CENATAC, CGN, CHI3L2, CHRNA9, CHST11, CLDN16,
CLRN1, CLRN1-AS1, CLU, CNGB3, CNTN1, COL7A1, CPA4, CRLF2, CTNNA1, CTNNAL1, CTTN, CXCL8, DAPP1, DCD, DDIT4, DDX60L, DEFB135, DENND4A, DHX32, DIRC1, DMPK, DNAJB1, DOCK7, DRAP1, DST,
EFCAB11, EIF2AK4, EIF4E, ELF1, EMP1, EMP3, ERCC1, F3, FAM184A, FAM86DP, FGF9, FLACC1, FOSL2, FXYD2, GADD45A, GARIN2, GIMAP5, GJB3, GLIPR1L2, GNPDA1, GPN1, GPR87, GPX4, GRSF1, GSEC,
GTF2IRD1, GTF3C3, H1-2, H1-4, H2BC5, HASPIN, HCFC1R1, HCG4, HMGCS1, HRH1, HSPA5, HSPB8, HTR7, IGFN1, IL20RB, IL31RA, IPPK, IQCF1, IQCN, ISG20, ITGA2, ITGBL1, ITIH4, ITPRIP, KANK4,
KCNJ18, KDM5C, KHDC1L, KLHL40, KLHL41, KLKP1, KPNA7, KRT18, KRT5, KRT8, KRT80, KRTAP2-4, LAMB3, LAMC1, LAMC2, LINC00114, LINC00242, LINC00460, LIPG, LMNA, LPIN1, LTBP3, LY6K, MACC1, MAGEB2,
MALT1, MAOB, MAP2K3, MAPRE2, MARF1, MBNL1, MCC, MCOLN1, MEGF6, MELTF, MFSD12, MICALL2, MIR1288, MIR21, MIR2277, MIR30B, MIR3193, MIR3198-2, MIR3926-1, MIR3926-2, MIR3973, MIR4439, MIR4462, MIR4472-2, MIR4503,
MIR4645, MIR4653, MIR4713, MIR4756, MIR4799, MIR484, MIR561, MIR569, MIR583, MIRLET7A2, MPV17, MSMO1, MT2A, MYO6, NDE1, NEK6, NIBAN2, NOCT, NOS3, NPTN, OR7G3, PADI3, PAM, PARP4, PCAT19,
PCNX2, PCSK5, PDLIM2, PITHD1, PLA2G2E, PLAA, PLEK2, PLEKHG4, PLK2, PNPLA8, POFUT3, POLD4, PPBPP2, PPP1R9B, PPP3CA, PRECSIT, PRELID1, PRNP, PRPH2, PSME4, PTPRN, PXK, RAB24, RANBP6, RANGAP1,
RBMS2, RBP1, RHBDF1, RHCG, RIN3, RNFT2, RP1L1, RPL29, RTN4, RUNX1, S100A10, S100A2, SAMD9, SAT1, SCARNA27, SCN4A, SCOC, SCRN1, SDR16C5, SERPINA3, SH3BP5, SH3D19, SH3RF2, SHC3, SHTN1,
SLC20A1, SLC35D2, SLC7A2, SLFN12, SNORA14A, SNORD114-20, SNORD114-21, SNORD114-22, SNORD114-23, SNORD114-24, SNORD114-25, SNORD114-26, SNORD114-27, SNORD114-28, SNORD114-29, SNORD114-31, SNORD93, SPATA12, SPRR1A, SRI, SRPX2, SSBP3, ST3GAL4, ST6GALNAC4, ST7-AS2,
STON2, SYTL3, TCN1, TDP1, TFPI, TGIF1, THOC6, TINAGL1, TLN2, TLR6, TM4SF19, TM4SF19-DYNLT2B, TMEM132A, TMEM14A, TMEM205, TMEM221, TMPRSS11D, TNFRSF12A, TNFSF18, TOR1AIP2, TRIM25, TRNP1, TSEN54, TSPAN5, TTC9B,
TUBA1C, UBC, UFL1, USP12, VIM, VTRNA1-1, VTRNA1-2, WASH2P, XK, YAP1, ZBP1, ZCCHC2, ZDHHC9, ZKSCAN1, ZNF608, ZNF620, ZNF646, ZNF668, ZNF827
